Organism: Homo sapiens
Source: KEA3, Cheng.KSIN library
Content: kinase-substrate interactions compiled by Cheng and colleagues

Substrates (35):
- CNOT6 (CCR4-NOT transcription complex subunit 6)
- CSRP3 (cysteine and glycine rich protein 3)
- ZHX1 (zinc fingers and homeoboxes 1)
- HLCS (holocarboxylase synthetase)
- SET (SET nuclear proto-oncogene)
- PUM1 (pumilio RNA binding family member 1)
- GRK5 (G protein-coupled receptor kinase 5)
- TCF3 (transcription factor 3)
- CAMKK1 (calcium/calmodulin dependent protein kinase kinase 1)
- LIG1 (DNA ligase 1)
- RPA2 (replication protein A2)
- RUVBL1 (RuvB like AAA ATPase 1)
- COPS6 (COP9 signalosome subunit 6)
- CELF1 (CUGBP Elav-like family member 1)
- ZNF410 (zinc finger protein 410)
- SMARCC2 (SWI/SNF related BAF chromatin remodeling complex subunit C2)
- NFATC4 (nuclear factor of activated T cells 4)
- MDFI (MyoD family inhibitor)
- RUNX1 (RUNX family transcription factor 1)
- ZYX (zyxin)
- MBNL3 (muscleblind like splicing regulator 3)
- OTUD7B (OTU deubiquitinase 7B)
- RBL2 (RB transcriptional corepressor like 2)
- NUSAP1 (nucleolar and spindle associated protein 1)
- CDKN1B (cyclin dependent kinase inhibitor 1B)
- RNF14 (ring finger protein 14)
- KLHL25 (kelch like family member 25)
- STUB1 (STIP1 homology and U-box containing protein 1)
- PKNOX1 (PBX/knotted 1 homeobox 1)
- NPM1 (nucleophosmin 1)
- MAGEA6 (MAGE family member A6)
- PPP1R13L (protein phosphatase 1 regulatory subunit 13 like)
- CDKN1A (cyclin dependent kinase inhibitor 1A)
- RB1 (RB transcriptional corepressor 1)
- MDM4 (MDM4 regulator of p53)

Kinase: CDK6 (cyclin dependent kinase 6)
